# NCOR2

Organism: Homo sapiens
Source: miEAA, NPInter mature

microRNAs (34):
hsa-miR-100-3p, hsa-miR-10a-3p, hsa-miR-10b-3p, hsa-miR-1260a, hsa-miR-1260b, hsa-miR-1285-3p, hsa-miR-130b-3p, hsa-miR-1321, hsa-miR-146a-3p, hsa-miR-146b-3p, hsa-miR-149-3p, hsa-miR-1539, hsa-miR-183-3p, hsa-miR-1915-3p, hsa-miR-30e-3p, hsa-miR-3202, hsa-miR-339-3p, hsa-miR-370-3p, hsa-miR-373-3p, hsa-miR-4458, hsa-miR-4500, hsa-miR-452-3p, hsa-miR-486-3p, hsa-miR-493-3p, hsa-miR-502-3p,
hsa-miR-504-5p, hsa-miR-548m, hsa-miR-574-3p, hsa-miR-616-3p, hsa-miR-652-3p, hsa-miR-664a-3p, hsa-miR-665, hsa-miR-891a-5p, hsa-miR-99b-3p
